Organism: Homo sapiens
Source: miEAA, GO Annotations mature

microRNAs (2):
hsa-miR-221-3p, hsa-miR-222-3p

microRNA set: negative regulation of TRAIL-activated apoptotic signaling pathway (GO:1903122)
